Gene set: mortality/aging
Species: Homo sapiens
Database: Harmonizome dataset HPO Gene-Disease Associations
Link: http://compbio.charite.de/hpoweb/showterm?id=HP:0040006
Set type: phenotype
Association: gene-phenotype associations by mapping disease genes to disease phenotypes
Measurement: association by data aggregation

Genes (115):
AARS2, ABAT, ABCB11, ABCD3, AIMP1, ALG1, ALPL, AMT, ATP7A, BOLA3, CACNA1C, CALM1, CASQ2, CAV3, CNTN1, COG6, COL11A1, COL2A1, CRTAP, DCX, DLL3, DNM1L, DNM2, DOK7, DOLK,
DPM2, DSP, ERCC2, ERCC6, ESCO2, ETFA, ETFB, ETFDH, FAM20C, FARS2, FGFR3, FKRP, FLNA, FLNB, FOXF1, GCSH, GDF5, GLB1, GLDC, GLE1, GLI3, GLUL, GNPTAB, HADHA, HBZ,
HMGCL, HRAS, HSPG2, HYLS1, ITGA6, ITGB4, JUP, LAMA3, LAMB3, LAMC2, LBR, LIPA, LMNA, LTC4S, MRPS22, MYH7, MYLK2, MYO5B, NEK8, NFIX, NRAS, NSDHL, OGDH, OSTM1, PEX16,
PEX26, PEX3, PEX5, PEX6, PHGDH, PIGA, PIP5K1C, PKHD1, PRPS1, PSAP, PTEN, PTH1R, RAB27A, RAPSN, RARS2, RBM8A, RMND1, RNASEH2A, RNASEH2C, RNU4ATAC, RYR2, SCN5A, SCO2, SLC17A5, SLC25A22,
SLC26A2, SLC35D1, SOST, STT3B, SUOX, TNNT2, TRIP11, TSEN54, TSFM, TTN, TUFM, TYMP, UBR1, VPS33B, ZMPSTE24
